# allergic asthma

Organism: Xenopus laevis
Source: Alliance of Genome Resources disease annotations
Evidence codes: IEA electronic annotation

An extrinsic asthma that is characterized by symptoms that are triggered by an allergic reaction caused by inhaled allergens such as dust mite allergen, pet dander, pollen and mold. The disease has symptom coughing, has symptom wheezing, has symptom shortness of breath or has symptom rapid breathing, and has symptom chest tightness.

Associated genes (27):
- il6.L (interleukin 6 L homeolog): implicated via orthology, IEA based on IL6 (Hsa)
- adcy9.L (adenylate cyclase 9 L homeolog): implicated via orthology, IEA based on ADCY9 (Hsa)
- nos2.L (nitric oxide synthase 2 L homeolog): implicated via orthology, IEA based on NOS2 (Hsa)
- dennd1b.L (DENN/MADD domain containing 1B L homeolog): implicated via orthology, IEA based on DENND1B (Hsa)
- ifngr2.S (interferon gamma receptor 2 (interferon gamma transducer 1), gene 1 S homeolog): implicated via orthology, IEA based on IFNGR2 (Hsa)
- gc.S (group-specific component (vitamin D binding protein) S homeolog): marker via orthology, IEA based on GC (Hsa)
- epx.L (eosinophil peroxidase L homeolog): marker via orthology, IEA based on EPX (Hsa)
- wdr36.L (WD repeat domain 36 L homeolog): implicated via orthology, IEA based on WDR36 (Hsa)
- dennd1b.S (DENN/MADD domain containing 1B S homeolog): implicated via orthology, IEA based on DENND1B (Hsa)
- adcy9.S (adenylate cyclase 9 S homeolog): implicated via orthology, IEA based on ADCY9 (Hsa)
- cdhr3.L (cadherin related family member 3 L homeolog): implicated via orthology, IEA based on CDHR3 (Hsa)
- tbx21.S (T-box 21 S homeolog): implicated via orthology, IEA based on TBX21 (Hsa)
- hpgds.L (hematopoietic prostaglandin D synthase L homeolog): implicated via orthology, IEA based on HPGDS (Hsa)
- pgap3.L (post-GPI attachment to proteins 3 L homeolog): implicated via orthology, IEA based on PGAP3 (Hsa)
- tnc.L (tenascin C L homeolog): implicated via orthology, IEA based on TNC (Hsa)
- il6.S (interleukin 6 S homeolog): implicated via orthology, IEA based on IL6 (Hsa)
- wdr36.S (WD repeat domain 36 S homeolog): implicated via orthology, IEA based on WDR36 (Hsa)
- tnc.S (tenascin C S homeolog): implicated via orthology, IEA based on TNC (Hsa)
- nos1.S (nitric oxide synthase 1 S homeolog): implicated via orthology, IEA based on NOS1 (Hsa)
- npsr1.L (neuropeptide S receptor 1 L homeolog): implicated via orthology, IEA based on NPSR1 (Hsa)
- nos2.S (nitric oxide synthase 2 S homeolog): implicated via orthology, IEA based on NOS2 (Hsa)
- ltc4s.2.L (leukotriene C4 synthase, gene 2 L homeolog): implicated via orthology, IEA based on LTC4S (Hsa)
- ifngr2.L (interferon gamma receptor 2 (interferon gamma transducer 1), gene 1 L homeolog): implicated via orthology, IEA based on IFNGR2 (Hsa)
- tbx21.L (T-box 21 L homeolog): implicated via orthology, IEA based on TBX21 (Hsa)
- chit1.S (chitinase 1 (chitotriosidase) S homeolog): marker via orthology, IEA based on CHIT1 (Hsa) | implicated via orthology, IEA based on CHIT1 (Hsa)
- hpgds.S (hematopoietic prostaglandin D synthase S homeolog): implicated via orthology, IEA based on HPGDS (Hsa)
- nos1.L (nitric oxide synthase 1 L homeolog): implicated via orthology, IEA based on NOS1 (Hsa)

Identifier: DOID:9415
Synonyms: extrinsic asthma with acute exacerbation; extrinsic asthma with status asthmaticus
Parent terms: is a respiratory allergy; is a extrinsic asthma
